Congenital vertical talus, bilateral
Homo sapiens, Orphanet rare diseases and associated genes

Identifier: ORPHA:295203
Parent terms: is a Congenital vertical talus

Associated genes (1):
- HOXD10 (homeobox D10): disease-causing germline mutation(s), PMID:15146389 PMID:16450407
